Organism: Homo sapiens
Source: Harmonizome dataset DisGeNET Gene-Disease Associations
Set type: disease
Association: gene-disease associations curated from genetic association studies
Measurement: genetic association by data aggregation from genome-wide association and other genetic association studies

Genes (58):
NPEPPS, PDE4A, PRPF31, EN2, IL2RA, TSPO, APEX1, PDGFA, HMGA2, IL17A, TSPAN31, SIRT1, MDM2, ERBB2, DRAM1, ISG20, FGF13, IL12B, HLA-C, PROS1, CCL3, HIF1A, AR, CRP, ANGPT1,
TM7SF2, IGH, FOXP3, HLA-B, IL23R, IL2, PF4, CXCL12, NANS, FGF2, CRYGD, CHRM3, TNFRSF10A, SDS, IL22, EGR1, BNIP3, MTX1, CD44, CTLA4, IFNG, TWIST1, CD24, PLAG1, GNAS,
TNF, FOLH1, WIF1, IGFBP3, CARD14, PSAT1, IL12RB2, KLK3

Set: Salivary Gland Pleomorphic Adenoma
Link: https://www.disgenet.org/browser/0/1/0/C1519176
